Organism: Mus musculus
Source: Alliance of Genome Resources curated wild-type expression
Aspect: anatomical structure

Genes expressed here (17):
- Acta2 (actin alpha 2, smooth muscle, aorta): (TS26, immunohistochemistry) PMID:26188246
- Adamts5 (ADAM metallopeptidase with thrombospondin type 1 motif 5): (TS25, knock-in reporter) PMID:21749862
- Casp3 (caspase 3): (TS26, immunohistochemistry) PMID:35364055
- Col1a1 (collagen, type I, alpha 1): (TS26, immunohistochemistry) PMID:17029294
- Col1a2 (collagen, type I, alpha 2): (TS26, immunohistochemistry) PMID:17029294
- Cyp26b1 (cytochrome P450, family 26, subfamily b, polypeptide 1): (TS26, RNA in situ) PMID:35364055
- Flna (filamin, alpha): (TS25, immunohistochemistry) PMID:20549728
- Itgb1 (integrin beta 1 (fibronectin receptor beta)): (TS26, immunohistochemistry) PMID:26188246
- Lum (lumican): (TS23, RNA in situ) PMID:9606218
- Pdgfra (platelet derived growth factor receptor, alpha polypeptide): (TS23, RNA in situ) PMID:7502236
- Pecam1 (platelet/endothelial cell adhesion molecule 1): (TS25, immunohistochemistry) PMID:30455415
- Rhoa (ras homolog family member A): (TS26, immunohistochemistry) PMID:26188246
- Robo4 (roundabout guidance receptor 4): (TS25, immunohistochemistry) PMID:30455415
- Sox9 (SRY (sex determining region Y)-box 9): (TS26, immunohistochemistry) PMID:26188246
- Vim (vimentin): (TS26, immunohistochemistry) PMID:26188246
- Wnt3a (WNT family member 3A): (TS25, RNA in situ) PMID:19961844
- Wnt7b (WNT family member 7B): (TS25, RNA in situ) PMID:19961844

Structure: aortic valve leaflet
Identifier: EMAPA:18627
Parent terms: is a cardiac valve leaflet; part of aortic valve
